# tgf beta signaling pathway

Organism: Homo sapiens
Source: Harmonizome dataset Biocarta Pathways
Set type: pathway
Association: protein-pathway associations from curated pathways
Measurement: association by literature curation

Genes (20):
SKIL, TGFBR2, TGFBR1, NR2C2, SMAD4, SMAD2, CDH1, MAP2K1, TAB1, SMAD3, TGFB1, CREBBP, TGFB3, TGFB2, EP300, PROC, SAR1A, MAPK3, MAP3K7, SMAD7

Link: http://cgap.nci.nih.gov/Pathways/BioCarta/h_tgfbPathway
